# Mouse 79 Sst

Organism: Mus musculus
Source: Enrichr library Allen Brain Atlas 10x scRNA 2021
Set type: marker genes of a cell type
Resource: https://portal.brain-map.org/

Up-regulated or higher (17):
- Adcyap1r1 (adenylate cyclase activating polypeptide 1 receptor 1)
- Bcl9 (B cell CLL/lymphoma 9)
- Daam1 (dishevelled associated activator of morphogenesis 1)
- Fnip2 (folliculin interacting protein 2)
- Frmpd3 (FERM and PDZ domain containing 3)
- Gab2 (growth factor receptor bound protein 2-associated protein 2)
- Gnai2 (G protein subunit alpha i2)
- Gpx3 (glutathione peroxidase 3)
- Gsdme (gasdermin E)
- Hdac4 (histone deacetylase 4)
- Laptm4b (lysosomal-associated protein transmembrane 4B)
- Fez1 (fasciculation and elongation protein zeta 1)
- Mirg (miRNA containing gene)
- Podxl2 (podocalyxin-like 2)
- Sptb (spectrin beta, erythrocytic)
- Tbc1d30 (TBC1 domain family, member 30)
- Ugdh (UDP-glucose dehydrogenase)

Down-regulated or lower (17):
Cntn5, Kcnq5, Dab1, Nlgn1, Pcsk2, Ryr3, A830018L16Rik, Tenm1, Hdac9, Grin2a, Kcnip4, Nol4, Gpm6b, Sox5, Lrp1b, Msra, Kcnh7
